Organism: Homo sapiens
Source: RegNetwork

Targets (71):
ACTN1, AGRN, AJUBA, ANKS3, ATXN2, BABAM2, BECN1, BEGAIN, BEND5, BRCA1, CCDC136, CCDC85B, CENPB, COPS5, CPAP, DNAJA3, DTNA, DZANK1, EFEMP1, EFEMP2, EGFL7, FBLN1, FBLN5, GPAT4, GRN,
HECW1, HGS, HNRNPK, HSPG2, IFFO1, JAG2, KALRN, KIF17, LAMB1, LTBP4, LZTS2, MATR3, MEF2C, MEGF6, MEGF8, MID2, MON1A, MYH14, NELL1, NELL2, NOTCH1, NSMF, PDE4DIP, PDLIM5, PDZD4,
PHC2, PICK1, POLR1H, PSMA3, RAB11FIP4, RCHY1, RINT1, RNF31, RUNDC3A, TAF1, TLE5, TMF1, TNS2, TRAF1, TRIM27, TRIP6, TSPYL2, TXNDC11, USHBP1, VSNL1, ZNRF3

Regulator: GFI1B (growth factor independent 1B transcriptional repressor)
